Organism: Mus musculus
Source: miEAA, GO Annotations indirect mature

microRNAs (42):
- mmu-miR-10a-5p
- mmu-miR-10b-5p
- mmu-miR-1195
- mmu-miR-1199-5p
- mmu-miR-124-3p
- mmu-miR-126a-3p
- mmu-miR-136-5p
- mmu-miR-149-5p
- mmu-miR-181a-5p
- mmu-miR-181b-5p
- mmu-miR-181c-5p
- mmu-miR-181d-5p
- mmu-miR-1927
- mmu-miR-1930-5p
- mmu-miR-1958
- mmu-miR-199a-3p
- mmu-miR-199b-3p
- mmu-miR-24-3p
- mmu-miR-26a-5p
- mmu-miR-297a-5p
- mmu-miR-301b-3p
- mmu-miR-3065-5p
- mmu-miR-3082-5p
- mmu-miR-3089-5p
- mmu-miR-3109-3p
- mmu-miR-324-3p
- mmu-miR-339-5p
- mmu-miR-362-5p
- mmu-miR-431-5p
- mmu-miR-466f-3p
- mmu-miR-466i-3p
- mmu-miR-466m-3p
- mmu-miR-466o-3p
- mmu-miR-665-3p
- mmu-miR-669e-5p
- mmu-miR-694
- mmu-miR-702-3p
- mmu-miR-706
- mmu-miR-709
- mmu-miR-758-3p
- mmu-miR-7b-5p
- mmu-miR-804

microRNA set: clathrin adaptor activity (GO:0035615)
